Set: PTX3
Species: Homo sapiens
Database: Harmonizome dataset MSigDB Cancer Gene Co-expression Modules
Description: pentraxin 3, long.  (NCBI Entrez Gene Database, 5806)
Link: http://www.broadinstitute.org/gsea/msigdb/cards/GNF2_PTX3
Set type: co-expressed gene
Association: gene-gene associations by co-expression of genes across collections of microarray samples
Measurement: gene expression by microarray or RNA-seq

Genes (36):
SRPX, RCN3, MMP1, GFPT2, CCL2, PTGS1, CALU, FSTL1, CCN2, PLOD1, YIPF5, PLOD2, LRRC17, COL1A1, SERPINH1, EFEMP1, PTX3, IL6, LOX, COL1A2, SERPINE1, FAP, LAMC1, FBN1, LOXL1,
CXCL6, THBS2, LOXL2, COL5A2, LAMB1, CXCL1, COL3A1, PXDN, B4GALT1, CDH11, COL5A1
